LINC02813
Homo sapiens, Enrichr library lncHUB lncRNA Co-Expression

Set type: genes whose expression correlates most with the named gene across public RNA-seq samples
Resource: https://amp.pharm.mssm.edu/lnchub/

Genes (100):
ABL2 AICDA AKT3 ALX1 ANXA5 AP1S2 ASMT BATF BBS5 BCL2A1 BMP8B BTN2A2 C10orf90 C1orf216 C8orf48 CALU CD63 CDH19 CEP295NL CHCHD6 CHST11 CLECL1 CNIH3 CORO2B CYTH3
DSTYK EMP3 ENTHD1 ETV5 EXTL1 FARP2 FCRLA FMN1 FOXD3 GAL3ST4 GLI1 GNG7 GPR137B HPS4 IGSF11 IL10 IQCF6 IRF4 KCTD20 LGALS1 LZTS1 MAGEC2 MCOLN3 MIA MIA-RAB4B
MMP17 MOK MYEF2 MYO5A NIBAN3 NRP2 OPN1SW OSTM1 PHC2 PLEKHO2 PLOD3 PLXNC1 POLR3G POMGNT1 PRDM7 PRKD3 PSEN2 PYGM PYROXD2 RHOQ RNF144A S100B SAMD7 SDC3 SELENON
SERPINE2 SHC4 SLC24A5 SLC35B4 SLC6A15 SNCA SOX10 SOX5 SRGAP2 SRGAP2C SRPX ST3GAL6 ST8SIA1 STEAP1B STK10 STX7 TDRD3 TIMP2 TNFRSF13B TRIB2 TRIM51 TRPV2 TYR VIM WIPF1
